microRNA set: LRRN2
Species: Homo sapiens
Database: miEAA, miRTarBase mature

microRNAs (1):
hsa-miR-671-5p
